GO term: ITP biosynthetic process
Species: Homo sapiens
Database: Gene Ontology annotations
Description: The chemical reactions and pathways resulting in the formation of ITP, inosine triphosphate.
Identifier: GO:0046042
Synonyms: ITP anabolism; ITP biosynthesis; ITP formation; ITP synthesis
Parent terms: is a nucleoside triphosphate biosynthetic process; is a purine ribonucleotide biosynthetic process; is a purine ribonucleoside triphosphate biosynthetic process; is a ITP metabolic process
Aspect: biological process
Evidence codes: IDA direct assay

Genes annotated directly (2):
- NME2 (NME/NM23 nucleoside diphosphate kinase 2): involved in, IDA PMID:1851158
- NME1 (NME/NM23 nucleoside diphosphate kinase 1): involved in, IDA PMID:1851158
